TAP complex binding (GO:0062061)
Mus musculus, miEAA, GO Annotations indirect mature

microRNAs (35):
- mmu-miR-717
- mmu-miR-3089-5p
- mmu-miR-181b-5p
- mmu-miR-335-5p
- mmu-miR-486b-5p
- mmu-miR-3097-3p
- mmu-miR-328-3p
- mmu-miR-291a-5p
- mmu-miR-804
- mmu-miR-1195
- mmu-miR-409-3p
- mmu-miR-674-5p
- mmu-miR-181a-5p
- mmu-miR-876-5p
- mmu-miR-509-5p
- mmu-miR-486a-5p
- mmu-miR-3474
- mmu-miR-298-5p
- mmu-miR-759
- mmu-miR-3473c
- mmu-miR-181d-5p
- mmu-miR-466g
- mmu-miR-3473d
- mmu-miR-181c-5p
- mmu-miR-126a-5p
- mmu-miR-291b-5p
- mmu-miR-3074-1-3p
- mmu-miR-665-3p
- mmu-miR-331-3p
- mmu-miR-1968-5p
- mmu-miR-673-3p
- mmu-miR-709
- mmu-miR-3082-5p
- mmu-miR-324-3p
- mmu-miR-3058-5p
